PTCSC3 (papillary thyroid carcinoma susceptibility candidate 3)
Homo sapiens, LncTarD

Positively regulated targets (1):
- SCAI (suppressor of cancer cell invasion): Papillary thyroid carcinoma, ceRNA(miR-574-5p), cell proliferation(-);cell migration(-);WNT/beta-catenin signaling pathway(-); PMID 28513866

Negatively regulated targets (5):
- HOTAIR (HOX transcript antisense RNA): Laryngeal squamous cell carcinoma, cell proliferation(+); PMID 31171714
- HOXA11-AS (HOXA11 antisense RNA): Gastric cancer, cell migration(-);cell invasion(-); PMID 32368140
- LRP6 (LDL receptor related protein 6): Malignant glioma, WNT/beta-catenin signaling pathway(-);cell proliferation(-);cell migration(-); PMID 28187755
- H19 (H19 imprinted maternally expressed transcript): Triple-negative breast cancer, cell proliferation(-); PMID 31026090
- S100A4 (S100 calcium binding protein A4): Papillary thyroid carcinoma, cell motility(+);cell invasion(+); PMID 26274343
